# cell projection

Organism: Drosophila melanogaster
Source: FlyBase phenotype annotations (phenotypic class, or the anatomical structure affected)

Genes whose perturbation gives this phenotype (2):
- dop (drop out): dop<1> (embryonic stage 5) PMID:24803657
- not (non-stop): not<1> (oogenesis) PMID:33988679
